Organism: Dictyostelium discoideum
Source: Gene Ontology annotations
Aspect: biological process
Evidence codes: IBA biological aspect of ancestor

Genes annotated directly (1):
- DDB_G0271904 (phosphoenolpyruvate carboxykinase): involved in, IBA

Further genes annotated to more specific terms (8):
DDB_G0279427 DDB_G0280527 dgkA erkB pkbA pkgB snfA tirA

GO term: response to lipid
Any process that results in a change in state or activity of a cell or an organism (in terms of movement, secretion, enzyme production, gene expression, etc.) as a result of a lipid stimulus.
Identifier: GO:0033993
Parent terms: is a response to chemical
Child terms with annotated genes: response to lipopolysaccharide (2); response to fatty acid (1); cellular response to lipid (6); response to diterpene (5)
